GO term: AP-2 adaptor complex
Species: Candida albicans SC5314
Database: Gene Ontology annotations
Description: A heterotetrameric AP-type membrane coat adaptor complex that consists of alpha, beta2, mu2 and sigma2 subunits, and links clathrin to the membrane surface of a vesicle, and the cargo receptors during receptor/clathrin mediated endocytosis. Vesicles with AP-2-containing coats are normally found primarily near the plasma membrane, on endocytic vesicles. In at least humans, the AP-2 complex can be heterogeneric due to the existence of multiple subunit isoforms encoded by different alpha genes (alphaA and alphaC).
Identifier: GO:0030122
Synonyms: HA2; HA2 clathrin adaptor
Parent terms: is a clathrin adaptor complex; is a plasma membrane protein complex; part of clathrin coat of endocytic vesicle; part of clathrin coat of coated pit
Aspect: cellular component
Evidence codes: IBA biological aspect of ancestor

Genes annotated directly (2):
- APM4 (Apm4p): part of, IBA
- CAALFM_C107590CA (uncharacterized protein): part of, IBA
